Compound: PD148073
Species: Homo sapiens
Database: Probes & Drugs

Targets (5):
- SMN1 (survival of motor neuron 1, telomeric): biochemical pActivity 4.95
- RAB9A (RAB9A, member RAS oncogene family): biochemical pActivity 5.7
- HTT (huntingtin): biochemical pActivity 4.7
- RORC (RAR related orphan receptor C): biochemical pActivity 5.2
- NPC1 (NPC intracellular cholesterol transporter 1): biochemical pActivity 5.4
